Organism: Mus musculus
Source: miEAA, GO Annotations indirect mature

microRNAs (21):
mmu-let-7b-5p mmu-miR-1190 mmu-miR-1199-5p mmu-miR-188-5p mmu-miR-1912-3p mmu-miR-1958 mmu-miR-200b-3p mmu-miR-200c-3p mmu-miR-201-5p mmu-miR-3063-3p mmu-miR-3076-3p mmu-miR-3968 mmu-miR-429-3p mmu-miR-448-5p mmu-miR-466i-3p mmu-miR-500-3p mmu-miR-501-3p mmu-miR-5113 mmu-miR-686 mmu-miR-694 mmu-miR-763

microRNA set: NAD-retinol dehydrogenase activity (GO:0004745)
